# cellular response to hepatocyte growth factor stimulus (GO:0035729)

Organism: Mus musculus
Source: miEAA, GO Annotations indirect mature

microRNAs (60):
mmu-miR-335-3p, mmu-miR-340-5p, mmu-miR-669c-3p, mmu-miR-344-3p, mmu-miR-3085-3p, mmu-miR-142a-3p, mmu-miR-3089-5p, mmu-miR-466o-3p, mmu-miR-329-3p, mmu-miR-669f-3p, mmu-miR-7a-5p, mmu-miR-466e-5p, mmu-miR-129-1-3p, mmu-let-7i-5p, mmu-miR-495-3p, mmu-miR-466i-5p, mmu-miR-1187, mmu-miR-466k, mmu-miR-466a-5p, mmu-let-7e-5p, mmu-miR-466l-3p, mmu-miR-223-3p, mmu-miR-124-3p, mmu-miR-129-2-3p, mmu-miR-17-5p,
mmu-miR-291b-3p, mmu-miR-10a-3p, mmu-miR-466q, mmu-miR-467f, mmu-miR-709, mmu-miR-205-5p, mmu-miR-466l-5p, mmu-miR-27a-5p, mmu-miR-324-3p, mmu-miR-466p-5p, mmu-miR-380-3p, mmu-miR-511-3p, mmu-miR-1198-5p, mmu-miR-1192, mmu-miR-466d-5p, mmu-miR-155-5p, mmu-miR-134-5p, mmu-miR-7b-5p, mmu-miR-410-5p, mmu-miR-466f-3p, mmu-miR-466m-3p, mmu-miR-9-5p, mmu-miR-362-3p, mmu-miR-425-5p, mmu-miR-146a-5p,
mmu-miR-1195, mmu-miR-27a-3p, mmu-miR-181a-5p, mmu-miR-98-5p, mmu-miR-3064-5p, mmu-miR-200a-3p, mmu-miR-1199-5p, mmu-miR-3087-3p, mmu-miR-466i-3p, mmu-miR-181b-5p
